microRNA set: CTD-2006C1.2
Species: Homo sapiens
Database: miEAA, NPInter precursor

microRNAs (1):
- hsa-mir-122
